Organism: Rattus norvegicus
Source: Rat Genome Database disease ontology annotations
Evidence codes: ISO sequence orthology

Genes annotated directly (3):
- Srd5a2 (steroid 5 alpha-reductase 2): ISO from ClinVar
- Xdh (xanthine dehydrogenase): ISO from CTD; ISO from OMIM; ISO from ClinVar PMID:16199547; 1 more
- Fshr (follicle stimulating hormone receptor): ISO from ClinVar PMID:25741868

Disease: xanthinuria type I
A xanthinuria characterized by isolated deficiency of xanthine dehydrogenase that has material basis in homozygous or compound heterozygous mutation in the XDH gene on chromosome 2p23.
Identifier: DOID:0070452
Synonyms: HEREDITARY XANTHINURIA TYPE 1; XAN1
Parent terms: is a xanthinuria
